normal spatial extent of double-strand break processing
Schizosaccharomyces pombe, PomBase single-locus phenotype annotations

A cellular process phenotype observed in the vegetative growth phase of the life cycle in which double-strand break processing extends for a normal (i.e. indistinguishable from wild type) distance from the break site. Double-strand break processing is the 5' to 3' exonucleolytic resection of the DNA at the site of the break to form a 3' single-strand DNA overhang.

Identifier: FYPO:0005787
Synonyms: normal spatial extent of double-strand break processing during vegetative growth; normal spatial extent of double-strand break resection; normal spatial extent of DSB processing
Parent terms: is a normal cellular process during vegetative growth

Genes whose perturbation gives this phenotype (1):
- rqh1 (RecQ type DNA helicase Rqh1): rqh1delta (deletion, quantitative PCR) PMID:27729451; rqh1delta (deletion, microscopy) PMID:29697047
